regulation of postsynaptic dense core vesicle exocytosis
Homo sapiens, SynGO

GO term: GO:0150044

Annotated genes (1):
- SYT4 (synaptotagmin 4): PMID 19448629 (cultneuron, confocal, patchclamp, field, elisa, knockout, overexpression)
